Organism: Homo sapiens
Source: Enrichr library Rummagene kinases
Set type: gene sets mined from supplementary tables of open-access papers
Resource: https://rummagene.com/

Genes (594):
PELI2 MCTP1 PDC CLN8 RIN3 BCL7B PPP2R2D AHI1 CISD3 SEC22B COLEC12 SH3PXD2A MT1X FCRL2 CYTH4 SCYL1 LAMC3 PLXNA1 DPP9 BTBD18 FRMD4A STARD13 LGR4 PRKAB1 COL23A1
ERBB3 QTMAN CLPB CTIF NR3C2 PIP PLA2R1 ANO2 SPATA3 ASCC1 RNF220 BTBD9 MARVELD1 NT5C AR CYP1B1 KIAA0513 MAGI1 NRXN2 DLGAP4 AAK1 SND1 BCL2 RUNX1 AREL1
PDCD10 CDH26 NCEH1 HNRNPA1L2 TPD52L2 KNG1 YAE1 TNXA LNX1 RRM2 CYFIP1 MACF1 TRAF3IP3 PITPNM1 HOXD12 PTPRR LGALS9 STUB1 RYBP CFAP61 TRIOBP MYO1D QTGAL GFY ANKFY1
NELFA SYT17 CD247 ZCCHC24 MSRA CDA E2F2 ITLN2 PPP3CC HYCC1 NAA15 GPA33 CLEC4E PECAM1 NIPSNAP3A DHPS TRRAP BRD3 SPIDR PFKFB3 TCEA2 RBM19 NINL PDZRN3 PRKAG2
MAD1L1 GNG7 TEC RPS6KA2 LMLN UBE3C ABCA9 ASTN2 TAP2 S100A11 CMTM7 ZNF76 LRMDA NCOR2 TMEM120B COMMD1 HOXA4 RORA RFLNA PKIB KPNA6 FAM186B NFKBIZ PRAG1 CPQ
RGL2 OPTC SALL3 PCSK6 PKD2L1 ZNF280B NUP210 GSG1L TSPAN4 RMC1 COPG2 WSCD1 ARHGEF10 CHD5 SLC41A3 GYS1 COMT CPNE9 GFI1B HSF2BP DDR2 EIF4G3 GUCY2D PBX1 PCDH7
SDS TNRC18 ZNF623 MFSD2B TXNRD3 HLCS DCAF5 KLHL22 MICALL1 SLC22A23 KNDC1 TMTC1 RETNLB SOX18 ZNRD2 WWC1 SLC12A8 NCOR1 KRTAP4-11 SHANK2 TMEM131L TMOD3 PIK3R5 PCDH17 CD6
SNTB2 PRDM15 MAP3K13 TBC1D16 SEC16A NDE1 HIP1 LIN28B SNTG2 INPP4B FARP2 C3 TXLNA NRXN3 CDH23 STRIP1 RBM47 AOC3 DTNB LDHD AOPEP KPTN CDH4 DNM3 ZEB2
LEPR WDR46 IFNGR2 UST PLEC SDE2 ITIH1 NTN1 ERCC4 CDCA2 ZBTB38 TLR5 DDAH1 RAB2B TTC19 ST14 BICD1 HNRNPA1 RNF39 GDF1 ANKLE2 ASAP2 ATG9A PPFIA1 NUBPL
SVIL CEP43 QSOX1 EBF3 BLTP3A SURF6 ARHGAP15 NGEF RIBC1 USP49 IPO9 MCF2L RMDN3 MYH10 PLEKHO1 SULF2 SLAMF8 CBY3 GRHL1 AUTS2 SLC10A1 NDRG2 HK1 ANK2 HRH1
CLEC12A AMBRA1 TDRD6 COL3A1 RSPO1 PTPRJ SMARCAL1 FAM120A PRKCA IRF8 MT2A PNLDC1 NOSTRIN TKT LIPE STARD8 UBTD2 RNF112 FYB2 LRRC1 KLHDC8A PBRM1 GEM RAB11FIP4 COL20A1
PALM2AKAP2 KIF13B EML1 LGALS9C CPSF4L DOCK10 ARHGAP24 ADGRG5 MPRIP NIPSNAP3B ALS2CL XYLT2 PPEF1 SHROOM2 SPTLC1 CUX2 OR4C12 JPH3 MBD5 SLC17A5 TLE3 RASGRF1 PLEKHM3 HROB SLC22A3
N4BP2L2 PCYOX1L TCF7L2 SMAGP SMAD7 ARSG PSEN2 SLC6A3 SLC38A1 PSAP MAST4 GAS7 NALF1 HIVEP3 CYYR1 BCL2L11 S100A5 TSPAN18 NOS1AP ARRB1 CAMKMT PCNX2 SDK1 SUMF1 ADTRP
BIK SYTL2 PARVA KRTAP4-5 GUK1 NPHP4 KCNMA1 CMIP ITPRIPL2 SIGLEC24P SLC8A3 NOD1 ARHGAP10 MAEA C2 ETV6 OASL ECT2 STK38L UBAC2 MS4A12 COTL1 GPC6 PIGU GTF2H1
MAPRE3 CNTN4 NXN TRIM10 GSDMA VWA8 AIG1 GAB4 MBP TLN2 RBMS2 SKIC2 FSD1L MBOAT1 WASHC5 ABLIM3 RPL23 NAGK KCNAB2 PREX1 HM13 ZFHX3 LRBA SYT4 MXD1
CCDC182 SNCA RYR3 UMOD ATP2B2 FBLN1 NCK2 CALML3 VSIG1 RARA TSHZ2 DNMBP MICA SLC2A7 TGFBR3 PPT1 FRS2 LDB3 LGALS9B POFUT2 DNAJC12 TOX2 PLCD1 BLK ASCL5
TIAM1 ZFAT KCND1 IFT140 ETV3L HMG20A PDSS1 LRCH1 CDH18 IRF5 SETBP1 MIS18BP1 TENM2 GIPC2 SORCS2 ACTN1 STK17B GDAP1 HPS4 CACNA1A PUS10 RAPGEF5 GSN ACAN ELP6
ZNF282 PRIMA1 IL2RA SLC1A2 SKI NAV2 SP110 KCNJ15 TTF2 SIGLEC1 PRKAG1 PAX5 IKZF1 FHAD1 MYOM2 ZNF526 SCML4 MAST1 KDM1B SLC2A9 CACNA2D1 DNM1L TET2 CHTF8 DLX5
HK3 GAB2 RAP1GAP2 EPHA2 KREMEN1 DDC ARID5B PHGR1 ABITRAM STIM1 LYVE1 CYP11A1 DNAJB1 TRIO FAM20C SART1 RASA3 RAB11FIP1 NHLH1 HNRNPA1L3 GDPD1 KLF13 SBNO2 COL11A2 ATP8B4
ITSN2 TGFBI CCDC121 TNXB EIF3B CACNA1C AGAP1 AFF3 VWF ELF3 GSAP C1QC ELMOD3 SCAF8 CASC3 GIMAP8 UPK3A ZNF710 NIN HINT2 PRKDC SH3PXD2B CRH ADK KCNA1
FAM117B IGF2R TRERF1 CCNA1 ABHD12 UVRAG SIGLECL1 PITRM1 FUT8 KRTAP4-3 RNF207 KLF4 PPP1R37 TRIM58 KIAA0930 TBC1D14 MRPL19 PTDSS2 ST3GAL5 SIPA1L2 BEGAIN KLC2 ASIC1 ITLN1 CC2D2A
ATP11B DIP2A RBM24 LRP8 MAN2C1 SETD6 PALLD SST NCF4 SORBS1 ATP5ME WDR27 FBLN2 XKRX PHLDB1 RNF214 RECK PFKP TBCD SASH1 MROH6 HCRTR1 SGCZ UNC13B ITPR2
USP35 MICB MBTPS1 HOXA10 REST GMDS CAPN12 PRKCH KAZN SCN8A INTS3 LMNA EIPR1 NAV1 RUNDC3A PCGF6 GREM2 MTMR12 ST7 ADCY7 DNAH7 USP47 GABBR1 SYNGAP1 RPH3AL
HDAC4 FZR1 DERPC MRTFB CHID1 PCGF3 CD63 PTPRG ITGA6 AIPL1 PPL KRT79 TFB1M XYLT1 ATF1 SLCO1A2 ATP6V0D1 PTPRE SETD2

Set: PMC8145441-REVISED Supplementary Table 2 Light.Xlsx-F HS HNS 5hmC-Gene MAP3K14
Study: PMC8145441
